allantoicase activity
Candidozyma auris, Gene Ontology annotations

Catalysis of the reaction: allantoate + H2O = (S)-ureidoglycolate + urea.

Identifier: GO:0004037
Synonyms: allantoine amidinohydrolase activity
Parent terms: is a hydrolase activity, acting on carbon-nitrogen (but not peptide) bonds, in linear amidines
Aspect: molecular function
Evidence codes: IEA electronic annotation

Genes annotated directly (1):
- CJI97_001289: enables, IEA
